Organism: Saccharomyces cerevisiae S288C
Source: Gene Ontology annotations
Aspect: cellular component
Evidence codes: IBA biological aspect of ancestor; IDA direct assay; IEA electronic annotation; IPI physical interaction

Genes annotated directly (20):
- ANB1 (translation elongation factor eIF-5A): located in, IDA PMID:27196944
- CUE2 (Cue2p): is active in, IDA PMID:31219035
- CUE3 (Cue3p): is active in, IDA PMID:36627279
- FAP1 (Fap1p): is active in, IDA PMID:41387539
- GCN1 (Gcn1p): located in, IDA PMID:9234705
- GCN2 (serine/threonine-protein kinase GCN2): located in, IDA PMID:2038314
- GCN20 (putative AAA family ATPase GCN20): located in, IDA PMID:9234705
- HEF3 (translation elongation factor EF-3): located in, IPI with YEF3 PMID:9544245; IEA
- HEL2 (E3 ubiquitin-protein ligase HEL2): is active in, IDA PMID:28757607; IDA PMID:30609991; IDA PMID:30893611; IDA PMID:32615089; 1 more
- MAG2 (RING-type E3 ubiquitin transferase MAG2): is active in, IDA PMID:30893611
- MAP1 (methionine aminopeptidase MAP1): located in, IDA PMID:11968008
- MOT2 (CCR4-NOT core ubiquitin-protein ligase subunit MOT2): is active in, IDA PMID:30609991
- RKR1 (ubiquitin-protein ligase RKR1): is active in, IDA PMID:27385828
- RPS3 (40S ribosomal protein uS3 RPS3): located in, IEA
- RQC2 (Rqc2p): is active in, IDA PMID:25554787; IDA PMID:31133701
- RQT4 (Rqt4p): is active in, IDA PMID:36627279
- RSP5 (NEDD4 family E3 ubiquitin-protein ligase): is active in, IDA PMID:30893611
- SLH1 (RNA helicase): is active in, IDA PMID:30893611
- YEF3 (translation elongation factor EF-3): located in, IDA PMID:19666721; IEA
- YGR054W (translation initiation factor 2A): located in, IDA PMID:12133843

Genes annotated directly: is active in, IBA (5):
RPL40A UBI4 DOM34 RPS31 RPL40B

Complexes and other annotated entities (3):
- NatA N-alpha-acetyltransferase complex: located in, IDA PMID:14517307
- Ribosome-associated complex: located in, IDA PMID:11274393
- MKT1-PBP1 translation regulation complex: is active in, IDA PMID:15082763

Further genes annotated to more specific terms (150):
ASC1, FUN12, LSG1, PAT1, RDN18-1, RDN18-2, RDN25-1, RDN25-2, RDN5-1, RDN5-2, RDN5-3, RDN5-4, RDN5-5, RDN5-6, RDN58-1, RDN58-2, RPL10, RPL11A, RPL11B, RPL12A, RPL12B, RPL13A, RPL13B, RPL14A, RPL14B,
RPL15A, RPL15B, RPL16A, RPL16B, RPL17A, RPL17B, RPL18A, RPL18B, RPL19A, RPL19B, RPL1A, RPL1B, RPL20A, RPL20B, RPL21A, RPL21B, RPL22A, RPL22B, RPL23A, RPL23B, RPL24A, RPL24B, RPL25, RPL26A, RPL26B,
RPL27A, RPL27B, RPL28, RPL29, RPL2A, RPL2B, RPL3, RPL30, RPL31A, RPL31B, RPL32, RPL33A, RPL33B, RPL34A, RPL34B, RPL35A, RPL35B, RPL36A, RPL36B, RPL37A, RPL37B, RPL38, RPL39, RPL41A, RPL41B,
RPL42A, RPL42B, RPL43A, RPL43B, RPL4A, RPL4B, RPL5, RPL6A, RPL6B, RPL7A, RPL7B, RPL8A, RPL8B, RPL9A, RPL9B, RPP0, RPP1A, RPP1B, RPP2A, RPP2B, RPS0A, RPS0B, RPS10A, RPS10B, RPS11A,
RPS11B, RPS12, RPS13, RPS14A, RPS14B, RPS15, RPS16A, RPS16B, RPS17A, RPS17B, RPS18A, RPS18B, RPS19A, RPS19B, RPS1A, RPS1B, RPS2, RPS20, RPS21A, RPS21B, RPS22A, RPS22B, RPS23A, RPS23B, RPS24A,
RPS24B, RPS25A, RPS25B, RPS26A, RPS26B, RPS27A, RPS27B, RPS28A, RPS28B, RPS29A, RPS29B, RPS30A, RPS30B, RPS4A, RPS4B, RPS5, RPS6A, RPS6B, RPS7A, RPS7B, RPS8A, RPS8B, RPS9A, RPS9B, SIS1

GO term: cytosolic ribosome
A ribosome located in the cytosol.
Identifier: GO:0022626
Parent terms: is a ribosome; part of cytosol
Child terms with annotated genes: cytosolic large ribosomal subunit (92); cytosolic small ribosomal subunit (62)
